Organism: Homo sapiens
Source: Gene Ontology annotations
Aspect: biological process
Evidence codes: IEA electronic annotation

Genes annotated directly (1):
- LCN2 (lipocalin 2): involved in, IEA

GO term: positive regulation of hippocampal neuron apoptotic process
Any process that activates or increases the frequency, rate or extent of cell death by apoptotic process in hippocampal neurons.
Identifier: GO:0110090
Parent terms: is a positive regulation of neuron apoptotic process; is a regulation of hippocampal neuron apoptotic process
Regulates: positively regulates hippocampal neuron apoptotic process
